GO term: fructose import across plasma membrane
Species: Xenopus laevis
Database: Gene Ontology annotations
Description: The directed movement of fructose substance from outside of a cell, across the plasma membrane and into the cytosol.
Identifier: GO:1990539
Synonyms: fructose uptake
Parent terms: is a fructose transmembrane transport; is a hexose import across plasma membrane
Aspect: biological process
Evidence codes: IEA electronic annotation

Genes annotated directly (1):
- slc2a7.L (solute carrier family 2 member 7 L homeolog): acts upstream of or within, IEA
